# ANHX (anomalous homeobox)

Organism: Homo sapiens
Source: ChEA3 tissue library, retina
Content: genes co-expressed with the factor in samples of this tissue

Co-expressed genes (300):
OR5B2, OPALIN, CT45A5, KRT127P, OR8B6P, OR4K17, OR4D2, BUD31P1, TRAV23DV6, OR8A1, MTHFD2P2, FAM177B, RP11-335L23.2, RP11-72M10.7, DAZ4, RP11-508N22.11, OR7A1P, IGKV2-10, TPD52L3, RP11-510P12.1, CTC-447K7.1, LCE6A, NBPF13P, KLF18, RP11-698E18.1,
RP11-507A3.1, RP11-707M1.9, SLC4A1APP2, RP11-693N9.1, AC005477.1, RP1-152L7.9, AC007322.1, SNRPGP7, OR10J7P, RP11-170L3.6, AC010154.2, IGHV3-6, PRSS3P2, CTB-88F18.4, FAM197Y6, MTND1P29, HNRNPA3P13, OR5M11, XXBAC-BPG13B8.11, AC125634.1, IGHV3-32, MTND4P5, IGHVII-40-1, RP11-701B6.1, SAGE3P,
MTCO1P43, ZNF736P5Y, RP11-338I24.1, RBMY2EP, OR52U1P, OR11J2P, NIP7P1, GLRXP1, OR7E117P, CLUHP2, RP11-468N14.3, RP11-627K11.5, RP11-692C24.3, RP11-35D5.4, OR8G1, MTCO1P47, OR2W1, IGLV4-3, AP001342.1, RP11-476J6.1, OR2Y1, AC009313.2, OFD1P11Y, KB-1582A10.2, RP11-408E5.4,
TSPY4, AC073135.3, ARF1P1, OR56A1, RP11-44F14.4, OR1L3, AC062016.2, RP11-157L3.3, OR2G3, OR9M1P, RP11-25D10.1, HNRNPA1P74, OR11K2P, OR52B4, OR4M2, RP11-638L3.4, RP11-483E23.2, CYP2AC1P, OR2AI1P, MTND2P2, OR8K1, RP11-15P13.1, HNRNPA3P8, MTND1P16, MESTP4,
IGHVII-31-1, GS1-54N10.1, OSTF1P1, RP11-56P9.11, RP11-683L23.6, FDPSP6, KRTAP4-6, RP3-407E4.3, ZNF366, MTATP6P25, OR5G4P, RP11-747H12.1, OR2W2P, GAPDHP50, OR5B17, OR8D1, TRAV26-2, OR4A40P, OR14J1, OR52M2P, RP5-859I17.2, CFTRP3, RP11-216M21.8, OR2T5, AC012078.2,
OR5D17P, RP11-618I10.4, OR5M10, OR13C7, DGKK, RP11-61D1.2, TARDBPP1, RP11-962G15.2, OR11H1, OR51F2, IGKV3OR2-5, OR51F4P, OR7E109P, RP11-323C15.1, OR56A3, HSD3BP2, GPX5, CH17-60O17.6, GIMAP4, OR1D4, PTCD2P1, RP11-793L10.1, BUB1P1, OR4A42P, MTCYBP17,
TMEM247, AC006326.3, CUL4AP1, OR8U8, OR4K1, ANGPT2, OR9G4, SNX19P1, KIR2DL5B, TRAV41, PDX1, RNASE3, OR8K3, ADGRF5, RP11-185H22.1, CD93, RP11-35N6.6, ELL2P2, OR7G2, OR4R1P, MTCO2P7, RP11-669M2.2, OR6C3, HNRNPA1P17, RP11-274E7.1,
ACTR3BP5, TRAV22, SPAM1, MTND1P24, SLC25A36P1, MTND4LP5, OR7G1, AC018880.2, RP11-118B18.3, LL22NC03-23C6.12, TMT1AP1, OR2AM1P, BCL9P1, PRSS59P, KIR2DP1, AHCYP3, BPIFB6, RP11-790I12.3, OR5BJ1P, HBBP1, ARHGEF15, IGKV2D-14, OR7E4P, RP11-25J3.2, GAPDHP34,
RBMY2NP, HSPA8P17, OR5D16, AC092013.1, OR10G5P, CCER1, KIF18BP1, GLULP4, RPL23P11, RPL18AP17, CLEC5A, SLC13A1, RP1-59B16.1, RP5-908D6.1, OR4A4P, RP6-29D12.2, RP11-75N20.2, OR52J2P, CLUHP1, SIRPD, OR10Z1, IGHV3-50, RBMY3AP, VN1R31P, KIR2DS3,
OR11H3P, RP11-111A24.1, IGHV7-40, IGHVII-22-1, RP11-45D17.1, RP11-90K18.1, RP11-460B17.1, AC063976.1, USP17L24, USP17L25, USP17L26, RPL23AP85, OR52X1P, SERPINA7P1, APOOP3, RP11-344L13.1, MRPS33P4, BNIP3P6, AC005255.5, OR52R1, FRG2GP, RBMY2KP, RP11-993B23.1, C1QBPP1, TRBV5-1,
GIMAP7, RP11-362I1.2, RP11-186O14.7, OR4K14, RPL7AP13, OR1A2, OR52B2, SLC25A15P1, RPS29P24, AC132479.4, MTND6P16, TRAV1-1, USP9YP9, HSPD1P15, RP11-113D19.9, RP11-812E19.12, DEFA7P, RP11-134C1.1, RP11-424E7.5, HMGB1P30, RP11-322A17.3, OR5BL1P, IGHV3OR16-7, RP11-829H16.1, MED6P1,
KIR3DS1, TP53TG3E, IGHVII-65-1, RP11-597A11.3, RP13-643D4.1, OR7E86P, CDY15P, OR6K4P, RP11-463J7.3, AC016991.1, DNAJB8, RP11-716D19.1, TRAJ59, CDY1B, ELOCP11, ELOCP16, RP11-313E19.1, CYP4F34P, UGT2B27P, MYCT1, TRAV11, UBQLN1P1, RP11-104D21.1, PADI6, RP11-360K13.2
